# VINBLASTINE

Organism: Homo sapiens
Source: Harmonizome dataset DGIdb Drug Targets 2026
Set type: drug
Association: protein-drug associations by data aggregation and curation
Measurement: association by data aggregation

Genes (31):
TRH, PTHLH, ABCB4, CGA, TUBA3D, NOP2, GSTM1, CDKN1A, KLK3, TUBB, MMP2, TBXA2R, NF1, TUBB2A, TUBA3C, TUBA3E, TUBA1C, TUBB2B, TUBB4A, TUBA4A, TUBA1B, TUBB3, TUBB6, TUBB8, TUBA1A,
TUBB4B, TUBB1, CSF2, ABCB1, BRAF, GMNN

Link: https://dgidb.org/results?searchType=drug&searchTerms=VINBLASTINE
